Gene list: tfiih
Organism: Homo sapiens
Source: Harmonizome dataset GeneRIF Biological Term Annotations
Set type: biological term
Association: gene-biological term associations from literature-supported statements describing functions of genes
Measurement: association by literature curation

Genes (27):
- GTF2H4 (general transcription factor IIH subunit 4)
- XPC (XPC complex subunit, DNA damage recognition and repair factor)
- FUSE (polykaryocytosis promoter)
- MIR27A (microRNA 27a)
- ERCC3 (ERCC excision repair 3, TFIIH core complex helicase subunit)
- FBXO3 (F-box protein 3)
- ERCC8 (ERCC excision repair 8, CSA ubiquitin ligase complex subunit)
- ERCC5 (ERCC excision repair 5, endonuclease)
- TAF7 (TATA-box binding protein associated factor 7)
- CCNH (cyclin H)
- TP53 (tumor protein p53)
- GTF2H2 (general transcription factor IIH subunit 2)
- CCNT1 (cyclin T1)
- GTF2E1 (general transcription factor IIE subunit 1)
- GTF2H1 (general transcription factor IIH subunit 1)
- ERCC4 (ERCC excision repair 4, endonuclease catalytic subunit)
- DDR1 (discoidin domain receptor tyrosine kinase 1)
- GTF2E2 (general transcription factor IIE subunit 2)
- TBP (TATA-box binding protein)
- MPLKIP (M-phase specific PLK1 interacting protein)
- GTF2H5 (general transcription factor IIH subunit 5)
- FUBP1 (far upstream element binding protein 1)
- MYC (MYC proto-oncogene, bHLH transcription factor)
- ERCC2 (ERCC excision repair 2, TFIIH core complex helicase subunit)
- HDAC1 (histone deacetylase 1)
- PUF60 (poly(U) binding splicing factor 60)
- CCNT2 (cyclin T2)
